GO term: vasodilation
Species: Rattus norvegicus
Database: Gene Ontology annotations
Description: An increase in the internal diameter of blood vessels, especially arterioles or capillaries, due to relaxation of smooth muscle cells that line the vessels, and usually resulting in a decrease in blood pressure.
Identifier: GO:0042311
Synonyms: positive regulation of blood vessel size; vasodilatation
Parent terms: is a blood vessel diameter maintenance
Child terms with annotated genes: artery vasodilation involved in baroreceptor response to increased systemic arterial blood pressure (1); norepinephrine-epinephrine-mediated vasodilation involved in regulation of systemic arterial blood pressure (3); angiotensin-mediated vasodilation involved in regulation of systemic arterial blood pressure (5); acetylcholine-mediated vasodilation involved in regulation of systemic arterial blood pressure (1); relaxation of vascular associated smooth muscle (12)
Aspect: biological process
Evidence codes: IBA biological aspect of ancestor; IDA direct assay; IEA electronic annotation; IEP expression pattern; IGI genetic interaction; IMP mutant phenotype; ISO sequence orthology; NAS non-traceable author statement

Genes annotated directly (56):
- Adcyap1 (adenylate cyclase activating polypeptide 1): involved in, IDA PMID:19220306
- Adora1 (adenosine A1 receptor): involved in, IDA PMID:12100087
- Adora2a (adenosine A2a receptor): involved in, IMP PMID:10070140; IMP PMID:16601261
- Adora2b (adenosine A2B receptor): involved in, IDA PMID:10666062; IBA
- Adra2a (adrenoceptor alpha 2A): involved in, IDA PMID:20837990
- Adrb2 (adrenoceptor beta 2): involved in, IDA PMID:15351777
- Agt (angiotensinogen): involved in, IDA PMID:21056585; IDA PMID:23718715
- Agtr2 (angiotensin II receptor, type 2): involved in, IMP PMID:18463192; IMP PMID:23718715; IBA; IEA; 1 more
- Alb (albumin): involved in, NAS PMID:11983891
- Bdkrb2 (bradykinin receptor B2): acts upstream of or within, ISO | involved in, IBA; ISO
- Calca (calcitonin-related polypeptide alpha): involved in, IDA PMID:12903912; ISO
- Casr (calcium-sensing receptor): involved in, IMP PMID:15084499
- Cftr (CF transmembrane conductance regulator): involved in, IMP PMID:16859673; IDA PMID:17596272
- Cps1 (carbamoyl-phosphate synthase 1): involved in, IEA; ISO
- Drd1 (dopamine receptor D1): involved in, IEA
- Ednrb (endothelin receptor type B): involved in, IMP PMID:14678950
- Egfr (epidermal growth factor receptor): involved in, IMP PMID:23232926
- Esr2 (estrogen receptor 2): involved in, IMP PMID:24440742
- F2rl1 (F2R like trypsin receptor 1): acts upstream of or within positive effect, IDA PMID:11884377; ISO | involved in, IDA (occurs in kidney vasculature) PMID:12644441; IEA; ISO
- Fbn1 (fibrillin 1): involved in, IEA; ISO
- Gch1 (GTP cyclohydrolase 1): involved in, IMP PMID:12855421
- Gja1 (gap junction protein, alpha 1): involved in, IMP PMID:15301736
- Gja5 (gap junction protein, alpha 5): involved in, IMP PMID:16037574
- Gper1 (G protein-coupled estrogen receptor 1): acts upstream of positive effect, IDA PMID:23283935 | involved in, IMP PMID:30354811
- Grk2 (G protein-coupled receptor kinase 2): involved in, IMP PMID:23913704
- Ins2 (insulin 2): involved in, ISO
- Itga1 (integrin subunit alpha 1): involved in, IMP PMID:18245559
- Kat2b (lysine acetyltransferase 2B): involved in, IDA PMID:22859492
- Kcnma1 (potassium calcium-activated channel subfamily M alpha 1): acts upstream of or within, ISO | involved in, IMP PMID:23432816; IBA; IEA
- Kcnmb1 (potassium calcium-activated channel subfamily M regulatory beta subunit 1): involved in, IDA PMID:23455312
- Kdr (kinase insert domain receptor): involved in, IGI with RGD:731072 PMID:12052848
- Kng1 (kininogen 1): involved in, ISO
- Mir138-1 (microRNA 138-1): acts upstream of negative effect, ISO
- Mir138-2 (microRNA 138-2): acts upstream of negative effect, ISO
- Mir29a (microRNA 29a): involved in, IMP PMID:29374012
- Mir29b-3 (microRNA mir-29b-3): involved in, IMP PMID:29374012
- Mir29b1 (microRNA 29b-1): involved in, IMP PMID:29374012
- Mir29b2 (microRNA 29b-2): involved in, IMP PMID:29374012
- Nos1 (nitric oxide synthase 1): involved in, IMP PMID:17291465; ISO
- Npr3 (natriuretic peptide receptor 3): involved in, IMP PMID:17391657
- Pde5a (phosphodiesterase 5A): involved in, IEP PMID:16545481
- Pla2g6 (phospholipase A2 group VI): involved in, IMP PMID:12183647
- Plekha7 (pleckstrin homology domain containing A7): involved in, IMP PMID:25136115
- Ppard (peroxisome proliferator-activated receptor delta): involved in, IDA PMID:19906781
- Prkg1 (protein kinase cGMP-dependent 1): involved in, IMP PMID:8719784
- Ptgdr (prostaglandin D2 receptor): involved in, IMP PMID:17643322; IEA
- Ptgdrl1 (prostaglandin D2 receptor-like 1): involved in, IMP PMID:17643322; IEA
- Ptger2 (prostaglandin E receptor 2): involved in, IDA PMID:15961884; IMP PMID:24880050
- Ptgir (prostaglandin I2 receptor): involved in, IDA PMID:15961884
- Ptk2 (protein tyrosine kinase 2): involved in, IMP PMID:16195476
- S100a1 (S100 calcium binding protein A1): involved in, ISO
- Scarb1 (scavenger receptor class B, member 1): acts upstream of positive effect, ISO
- Sirt1 (sirtuin 1): involved in, IMP PMID:23826814
- Tnf (tumor necrosis factor): involved in, IMP PMID:16284227
- Trpa1 (transient receptor potential cation channel, subfamily A, member 1): involved in, IDA PMID:31132686
- Ucn (urocortin): involved in, IDA PMID:15467262

Genes annotated directly: acts upstream of or within, ISO (18):
Abcc1, Abcc9, Apoe, Atg5, Bbs2, Ext1, Ext2, Gpx1, Kcnj8, Mkks, Nos3, P2rx4, Plod3, Ptgis, Ptprm, Sod2, Vegfa, Vstm4

Genes annotated directly: acts upstream of, ISO (4):
Pecam1, Klf2, Ptpn11, Src

Further genes annotated to more specific terms (13):
Mrgprd Mas1 G6pd Gucy1a1 Adrb1 Rgs2 AABR07006724.1 Mir153 Trpc1 Trpv4 Irag1 Sod1 Adrb3
